# 8-Anilino-1-naphthalenesulfonic acid

Organism: Homo sapiens
Source: DSigDB
Evidence: PubChem bioassay activity

Targets (11):
- CASP6 (caspase 6)
- ERAP1 (endoplasmic reticulum aminopeptidase 1)
- FGF22 (fibroblast growth factor 22): AbsAC1_uM 9.29 uM
- GFER (growth factor, augmenter of liver regeneration)
- GMNN (geminin DNA replication inhibitor): Potency 16.3601 uM; Potency 20.5962 uM
- GSTO1 (glutathione S-transferase omega 1)
- PAFAH2 (platelet activating factor acetylhydrolase 2)
- PLK1 (polo like kinase 1): Potency 15.003 uM
- POLH (DNA polymerase eta): Potency 19.9526 uM
- POLI (DNA polymerase iota): Potency 28.1838 uM
- PRMT1 (protein arginine methyltransferase 1)
